# MP_ABNORMAL_CIRCULATING_PITUITARY_HORMONE_LEVEL

Organism: Mus musculus
Source: MSigDB 2026.2.Mm, Mammalian Phenotype Ontology

aberration in the blood concentration of any of the hormones secreted by the pituitary

Members (166):
4931414P19Rik, Htr2c, Adra1b, Lhx9, Foxa1, Foxe1, Csnk1g2, Faap100, Dio2, Tg, Ptger3, Esr1, Lif, Pgr, Sst, Mboat4, Nos2, Tsc22d3, Tacr2, Foxo3, Vgf, Nr1h3, Ghrhr, Trhr, Hnf1a,
Six6, Drd2, Ntrk2, Cyp11b1, Inha, Sirt1, Tnfaip3, Tpo, Nkx2-1, Nos1, Fancf, Pax8, Vdr, Fshr, Prl3c1, Inhbb, Bcl2l2, Hmx3, Mir505, Nhlh2, Trpc5, Mkrn3, Mrc1, Brs3, Ptdss2,
Ptger1, Ghr, Inhba, Lats1, Ncoa1, Chd7, Zglp1, Foxn1, Plk4, Amh, Adrm1, Mex3c, Duox2, Mc2r, Prlr, Lmna, Grid2, Esr2, Nr3c1, Tbx19, Stat5b, Cdk4, Agpat1, Cga, Ube2q1,
Crebrf, Mir205hg, Chst8, Ucn2, Tacr3, Cort, Ptgs2, Cnr1, Agtr2, Hsd17b3, Slc26a7, Gnrh1, Otx2, Afp, Trim37, Slc30a10, Lama2, Gnrhr, Hoxa5, Ggt1, Serp1, Tac2, Tgfbr3l, Pde8b, Pou1f1,
Dhh, Mark2, Lin28a, Trh, a, Cdkn2d, Vip, Cyp19a1, Ar, Prl, Tshr, Cyp11a1, Gabbr1, Jund, Fshb, Pax6, Npc1, Lhcgr, Mir205, Thrb, Slc5a5, Irs2, Bnc1, Crtc1, Lhx3,
Pomc, Fgf21, Lep, Igsf1, Acvr2a, Cpeb3, Zmpste24, Npepps, Pcsk1, Bmyc, Kiss1r, Cpe, Kit, Tmco1, Gpr3, Rims2, Six5, Gdf9, Psen1, Olfm1, Npffr1, Pik3cb, Clock, Sod1, Igf1,
Pcyt1b, Tlr2, Prop1, Thra, Taf4b, Adcyap1, Ddx20, Sstr2, Phf6, Utp14b, Avpr1b, Dio3, Fancl, Usp26, Socs2, Xpa

Exact source: MP:0005116
